# ZNF157 (zinc finger protein 157)

Organism: Homo sapiens
Source: GTRD 20.06
Method: at least one ChIP-seq meta-cluster of the factor in the promoter, -1000 to +100 bp from the transcription start site

Bound genes (97):
- TOM1 (target of myb1 membrane trafficking protein)
- CDC42EP4 (CDC42 effector protein 4)
- CCDC171 (coiled-coil domain containing 171)
- TOP6BL (TOP6B like initiator of meiotic double strand breaks)
- CEROX1 (cytoplasmic endogenous regulator of oxidative phosphorylation 1)
- ENSG00000176222
- CCN1 (cellular communication network factor 1)
- SCN1B (sodium voltage-gated channel beta subunit 1)
- AC118754.2
- ENSG00000267396
- ENSG00000151067
- ENSG00000225760
- ENSG00000214301
- ZNF555 (zinc finger protein 555)
- ATP1A3 (ATPase Na+/K+ transporting subunit alpha 3)
- CSNK1G2 (casein kinase 1 gamma 2)
- CPAMD8 (C3 and PZP like alpha-2-macroglobulin domain containing 8)
- COX5BP2 (cytochrome c oxidase subunit 5B pseudogene 2)
- ENSG00000268564
- ENSG00000254929
- MIR6792 (microRNA 6792)
- DOK4 (docking protein 4)
- ENSG00000267191
- B4GALT7 (beta-1,4-galactosyltransferase 7)
- B3GNT6 (UDP-GlcNAc:betaGal beta-1,3-N-acetylglucosaminyltransferase 6)
- SMC4 (structural maintenance of chromosomes 4)
- RPS15A (ribosomal protein S15a)
- ARID1B (AT-rich interaction domain 1B)
- NOL6 (nucleolar protein 6)
- KLHDC9 (kelch domain containing 9)
- ARHGEF11 (Rho guanine nucleotide exchange factor 11)
- EVPL (envoplakin)
- SOX8 (SRY-box transcription factor 8)
- ENSG00000283142
- AC092295.1
- MIOS (meiosis regulator for oocyte development)
- COL6A1 (collagen type VI alpha 1 chain)
- RIMKLB (ribosomal modification protein rimK like family member B)
- NOD2 (nucleotide binding oligomerization domain containing 2)
- PKD1 (polycystin 1, transient receptor potential channel interacting)
- RPL31P46 (ribosomal protein L31 pseudogene 46)
- ENSG00000231113
- VPS51 (VPS51 subunit of GARP complex)
- SAXO3 (stabilizer of axonemal microtubules 3)
- ENSG00000226693
- CC2D1A (coiled-coil and C2 domain containing 1A)
- CXXC1 (CXXC finger protein 1)
- ENSG00000279604
- SLC29A4 (solute carrier family 29 member 4)
- ENSG00000280068
- NFASC (neurofascin)
- HPRT1P3 (hypoxanthine phosphoribosyltransferase 1 pseudogene 3)
- AP000477.2
- TMEM248 (transmembrane protein 248)
- PITPNM2 (phosphatidylinositol transfer protein membrane associated 2)
- CEP170B (centrosomal protein 170B)
- ENSG00000273536
- ENSG00000228674
- ZNF585B (zinc finger protein 585B)
- TBXA2R (thromboxane A2 receptor)
- VANGL1 (VANGL planar cell polarity protein 1)
- STAT6 (signal transducer and activator of transcription 6)
- CWC25 (CWC25 spliceosome associated protein)
- AC127024.3
- MIR6807 (microRNA 6807)
- GINS1 (GINS complex subunit 1)
- ZNF691 (zinc finger protein 691)
- PRSS8 (serine protease 8)
- ARIH2 (ariadne RBR E3 ubiquitin protein ligase 2)
- LMO4 (LIM domain only 4)
- ENSG00000267676
- CACNA1A (calcium voltage-gated channel subunit alpha1 A)
- SLC25A23 (solute carrier family 25 member 23)
- CNIH3 (cornichon family AMPA receptor auxiliary protein 3)
- MIR4646 (microRNA 4646)
- GBA1 (glucosylceramidase beta 1)
- LMF1 (lipase maturation factor 1)
- SNORA24B (small nucleolar RNA, H/ACA box 24B)
- FZR1 (fizzy and cell division cycle 20 related 1)
- FCHSD2 (FCH and double SH3 domains 2)
- RASL11A (RAS like family 11 member A)
- ENSG00000279778
- GABBR1 (gamma-aminobutyric acid type B receptor subunit 1)
- FCAR (Fc alpha receptor)
- LBX1-AS1 (LBX1 antisense RNA 1)
- SPON2 (spondin 2)
- SLC66A2 (solute carrier family 66 member 2)
- CREB5 (cAMP responsive element binding protein 5)
- BEND7 (BEN domain containing 7)
- RN7SL810P (RNA, 7SL, cytoplasmic 810, pseudogene)
- MSRB1 (methionine sulfoxide reductase B1)
- AC006213.2
- AC022146.2
- KIDINS220 (kinase D interacting substrate 220)
- ENSG00000254601
- SELENOP (selenoprotein P)
- FBXL2 (F-box and leucine rich repeat protein 2)
